# TORC2 complex

Organism: Schizosaccharomyces pombe
Source: Gene Ontology annotations
Aspect: cellular component
Evidence codes: IBA biological aspect of ancestor; IDA direct assay; IEA electronic annotation; IPI physical interaction

A protein complex that contains at least TOR (target of rapamycin) and Rictor (rapamycin-insensitive companion of TOR), or orthologs of, in complex with other signaling components. Mediates the phosphorylation and activation of PKB (also called AKT). In Saccharomyces, the complex contains Avo1p, Avo2p, Tsc11p, Lst8p, Bit61p, Slm1p, Slm2p, and Tor2p.

Genes annotated directly (6):
- bit2 (HbrB family protein involved in TOR signaling Bit2): part of, IBA
- bit61 (Protor homolog, Bit61): part of, IDA (existence overlaps cellular response to nitrogen starvation) PMID:22645648; IPI PMID:22645648; IBA
- sin1 (MAP kinase-interacting protein Sin1): part of, IDA PMID:17261596; IDA (existence overlaps cellular response to nitrogen starvation) PMID:22645648; IPI PMID:22645648; IEA; 1 more
- ste20 (target of rapamycin complex 2 subunit ste20): part of, IDA PMID:17261596; IDA (existence overlaps cellular response to nitrogen starvation) PMID:22645648; IPI PMID:22645648; IEA; 1 more
- tor1 (TORC2 serine/threonine protein kinase Tor1): part of, IDA PMID:17046992; IDA PMID:17261596; IDA PMID:18076573; IDA (existence overlaps cellular response to nitrogen starvation) PMID:22645648; 2 more
- wat1 (TOR complex subunit Wat1): part of, IDA PMID:17261596; IPI PMID:22645648; IEA; IBA

Identifier: GO:0031932
Synonyms: rapamycin and nutrient-insensitive TOR complex; TOR complex 2; TORC 2 complex; TORC2
Parent terms: is a TOR complex
